microRNA set: negative regulation of calcium ion import (GO:0090281)
Species: Mus musculus
Database: miEAA, GO Annotations indirect mature

microRNAs (20):
mmu-miR-17-3p, mmu-miR-804, mmu-miR-1a-3p, mmu-miR-1195, mmu-miR-10a-5p, mmu-miR-7b-5p, mmu-miR-546, mmu-miR-10b-5p, mmu-miR-1946a, mmu-miR-34b-5p, mmu-miR-706, mmu-miR-339-5p, mmu-miR-665-3p, mmu-miR-146a-5p, mmu-miR-9-5p, mmu-miR-3089-5p, mmu-miR-690, mmu-miR-23b-3p, mmu-miR-425-5p, mmu-miR-26a-5p
